CHEMBL231209
Homo sapiens, DSigDB

Evidence: kinase inhibitor profiling, Roche panel

Targets (3):
- AURKB (aurora kinase B): Ki 7.94328 nM
- FLT1 (fms related receptor tyrosine kinase 1): Ki 10.0 nM
- FLT3 (fms related receptor tyrosine kinase 3): Ki 3.98107 nM
